TMEM125 (Homo sapiens): relations recorded in MSigDB transcription factor motif sets

TMEM125 has its expression controlled by ATF6; IL10; MAZ; MEIS1; MYOG; NHLH1; NR1H4; PPARA; REPIN1; RXRB; SP3; TCF3; TEAD1; TFAP4; TGIF1; XBP1; ZEB1.